excitable
Homo sapiens, Harmonizome dataset GeneRIF Biological Term Annotations

Set type: biological term
Association: gene-biological term associations from literature-supported statements describing functions of genes
Measurement: association by literature curation

Genes (10):
CABP1 CACNA1C CALHM1 CTTN GJD2 GJD3 SCN1B SCN5A TRAK1 TRAK2
